microRNA set: Paox
Species: Mus musculus
Database: miEAA, NPInter mature

microRNAs (8):
- mmu-miR-30e-3p
- mmu-miR-369-3p
- mmu-miR-383-5p
- mmu-miR-505-3p
- mmu-miR-767
- mmu-miR-883a-3p
- mmu-miR-883b-3p
- mmu-miR-9-3p
